GO term: ribonucleoprotein complex binding
Species: Aspergillus nidulans FGSC A4
Database: Gene Ontology annotations
Description: Binding to a complex of RNA and protein.
Identifier: GO:0043021
Synonyms: protein-RNA complex binding; ribonucleoprotein binding; RNP binding
Parent terms: is a protein-containing complex binding
Child terms with annotated genes: signal recognition particle binding (2); ribosome binding (28); snRNP binding (2); preribosome binding (2)
Aspect: molecular function
Evidence codes: IBA biological aspect of ancestor; IEA electronic annotation

Genes annotated directly (1):
- rpp1 (ribosomal protein P1): enables, IBA

Genes annotated directly: enables, IEA (5):
nop7, ytm1, ANIA_05526, erb1, ANIA_06266

Further genes annotated to more specific terms (34):
ANIA_00917, ANIA_01366, ANIA_06651, ANIA_04015, tma22, ANIA_06330, ANIA_01711, ANIA_10068, ANIA_07721, hex1, ANIA_07350, ANIA_01256, ANIA_03430, ANIA_05438, ANIA_03223, ANIA_02939, cpcB, AN3055, ANIA_10769, ANIA_06627, ANIA_10170, ANIA_04043, ANIA_09437, ANIA_02080, ANIA_04315,
ANIA_10561, ANIA_02014, tif6, ANIA_01875, guf1, ANIA_03156, ANIA_10205, ANIA_04742, ANIA_07143
